Mentha aquatica: curated Gene Ontology annotations
Source: UniProt-GOA
Evidence codes: IDA direct assay

R-linalool synthase activity (molecular function, GO:0034008)
- Q8H2B4 (R-linalool synthase, chloroplastic): enables, IDA PMID:12176064

magnesium ion binding (molecular function, GO:0000287)
- Q8H2B4: enables, IDA PMID:12176064

manganese ion binding (molecular function, GO:0030145)
- Q8H2B4: enables, IDA PMID:12176064

geranyl diphosphate metabolic process (biological process, GO:0033383)
- Q8H2B4: involved in, IDA PMID:12176064
